histone H3K14 acetyltransferase activity
Candida parapsilosis CDC317, Gene Ontology annotations

Catalysis of the reaction: acetyl-CoA + histone H3 L-lysine (position 14) = CoA + histone H3 N6-acetyl-L-lysine (position 14).

Identifier: GO:0036408
Synonyms: histone acetylase activity (H3-K14 specific); histone acetyltransferase activity (H3-K14 specific); histone H3-K14 acetyltransferase activity; histone lysine N-acetyltransferase activity (H3-K14 specific)
Parent terms: is a histone H3 acetyltransferase activity
Aspect: molecular function
Evidence codes: IEA electronic annotation

Genes annotated directly (1):
- GCN5 (histone acetyltransferase): enables, IEA
